nuclear receptor transcription coactivator activity
Mus musculus, miEAA, miRPathDB GO Molecular function mature

microRNAs (10):
mmu-let-7a-5p, mmu-miR-135a-5p, mmu-miR-135b-5p, mmu-miR-23a-3p, mmu-miR-23b-3p, mmu-miR-5104, mmu-miR-511-5p, mmu-miR-532-5p, mmu-miR-582-5p, mmu-miR-590-5p
